STYXL2 (Homo sapiens): relations recorded in curated interaction databases

STYXL2 interacts with MSX2 (BioGRID) [PMID 35356984]; PGRMC1 (BioGRID) [PMID 31067491]; UFL1 (BioGRID) [PMID 32807901]; YPEL5 (IntAct/BioGRID) [PMID 27173435].